Heme oxygenase-1 deficiency
Homo sapiens, Orphanet rare diseases and associated genes

A rare inborn error of metabolism characterized by congenital asplenia and childhood or adolescent onset of generalized inflammation, persistent intravascular hemolysis and anemia, severe endothelial injury with abnormal coagulation, bleeding diathesis, and nephropathy. Additional reported manifestations include growth retardation, mild facial dysmorphism, and hepatomegaly.

Identifier: ORPHA:562509
Parent terms: is a Disorder of porphyrin and heme metabolism

Associated genes (1):
- HMOX1 (heme oxygenase 1): disease-causing germline mutation(s), PMID:31216709
